Organism: Homo sapiens
Source: DisGeNET, all sources
Class: Disease or Syndrome

Score 0.3 or more (3):
SCN9A, SCN10A, SCN11A

Score 0.1 to 0.3 (1):
- SCN1A-AS1 (SCN1A and SCN9A antisense RNA 1)

Score below 0.1, mostly text-mined (3):
GLA, TRPV1, MCF2L2

Disease: Primary Erythermalgia
UMLS: C0014805
